Disease: autosomal recessive nonsyndromic deafness 18B
Species: Danio rerio
Database: Alliance of Genome Resources disease annotations
Description: An autosomal recessive nonsyndromic deafness that has material basis in mutation in the OTOG gene on chromosome 11p15.
Identifier: DOID:0110474
Synonyms: autosomal recessive deafness 18B; AUTOSOMAL RECESSIVE NONSYNDROMIC HEARING LOSS 18B; DFNB18B; OTOG-RELATED CONDITION; OTOG-RELATED DISORDERS
Parent terms: is a autosomal recessive nonsyndromic deafness; is a Autosomal Recessive Nonsyndromic Deafness 18
Evidence codes: IEA electronic annotation

Associated genes (1):
- otog (otogelin): implicated via orthology, IEA based on OTOG (Hsa), Otog (Mmu)
